Organism: Homo sapiens
Source: Harmonizome dataset HMDB Metabolites of Enzymes
Set type: metabolite
Association: protein-metabolite associations by manual literature curation
Measurement: association by literature curation

Genes (34):
- APOA1 (apolipoprotein A1)
- APOA4 (apolipoprotein A4)
- APOA5 (apolipoprotein A5)
- APOB (apolipoprotein B)
- APOC3 (apolipoprotein C3)
- APOE (apolipoprotein E)
- CD36 (CD36 molecule (CD36 blood group))
- CEL (carboxyl ester lipase)
- CES1 (carboxylesterase 1)
- CETP (cholesteryl ester transfer protein)
- CPT1A (carnitine palmitoyltransferase 1A)
- CPT1B (carnitine palmitoyltransferase 1B)
- CPT2 (carnitine palmitoyltransferase 2)
- DGAT1 (diacylglycerol O-acyltransferase 1)
- DGAT2 (diacylglycerol O-acyltransferase 2)
- LIPA (lipase A, lysosomal acid type)
- LIPC (lipase C, hepatic type)
- LIPE (lipase E, hormone sensitive type)
- LIPF (lipase F, gastric type)
- LIPG (lipase G, endothelial type)
- LPL (lipoprotein lipase)
- MGLL (monoglyceride lipase)
- MOGAT1 (monoacylglycerol O-acyltransferase 1)
- MOGAT2 (monoacylglycerol O-acyltransferase 2)
- MOGAT3 (monoacylglycerol O-acyltransferase 3)
- MTTP (microsomal triglyceride transfer protein)
- P4HB (prolyl 4-hydroxylase subunit beta)
- PLB1 (phospholipase B1)
- PNLIP (pancreatic lipase)
- PNLIPRP1 (pancreatic lipase related protein 1)
- PNLIPRP2 (pancreatic lipase related protein 2 (gene/pseudogene))
- PNPLA3 (patatin like domain 3, 1-acylglycerol-3-phosphate O-acyltransferase)
- PNPLA4 (patatin like domain 4, phospholipase and triacylglycerol lipase)
- SLC27A1 (solute carrier family 27 member 1)

Gene set: TG(20:3(5Z,8Z,11Z)/20:4(8Z,11Z,14Z,17Z)/24:1(15Z))
Link: http://www.hmdb.ca/metabolites/HMDB51321
